Organism: Homo sapiens
Source: Rat Genome Database disease ontology annotations
Evidence codes: IAGP association of genotype and phenotype

Genes annotated directly (1):
- HOXC13 (homeobox C13): IAGP from OMIM; IAGP from ClinVar PMID:25741868

Disease: ectodermal dysplasia 9
A pure hair and nail ectodermal dysplasia that has material basis in homozygous or compound heterozygous mutation in the HOXC13 gene on chromosome 12q13.13.
Identifier: DOID:0111656
Synonyms: ECTD9; ectodermal dysplasia 9, hair/nail type; HOXC13-related disorder
Parent terms: is a autosomal recessive disease; is a pure hair and nail ectodermal dysplasia
